retina neovascularization
Mus musculus, Mouse Genome Informatics, Mammalian Phenotype annotations of single-gene genotypes

formation of new blood vessels originating from the retinal veins and extending along the inner (vitreal) surface of the retina

Identifier: MP:0008852
Synonyms: retinal neovascularization
Parent terms: is a abnormal retina vasculature morphology; is a pathological neovascularization
Child terms with annotated genes: abnormal induced retina neovascularization (21)

Genes whose perturbation gives this phenotype (21):
- rnv9: rnv9/rnv9
- Map3k1 (mitogen-activated protein kinase kinase kinase 1): Map3k1<tm1Yxia>/Map3k1<tm1Yxia> PMID:21862560
- Limk2 (LIM domain kinase 2): Limk2<Gt(OST80053)Lex>/Limk2<Gt(OST80053)Lex> PMID:23071748
- Rpl24 (ribosomal protein L24): Rpl24<Bst>/Rpl24<+> PMID:10681427
- Angpt2 (angiopoietin 2): Angpt2<tm1Gdy>/Angpt2<tm1Gdy> PMID:12361603
- Rock2 (Rho-associated coiled-coil containing protein kinase 2): Rock2<Gt(OST440776)Lex>/Rock2<Gt(OST440776)Lex> PMID:19456252
- Cisd2 (CDGSH iron sulfur domain 2): Cisd2<tm1Tfts>/Cisd2<tm1Tfts> PMID:19451219
- Vldlr (very low density lipoprotein receptor): Vldlr<tm1Her>/Vldlr<tm1Her> PMID:17562991; Vldlr<tm1Lex>/Vldlr<tm1Lex> PMID:21743011
- Crb1 (crumbs family member 1, photoreceptor morphogenesis associated): Crb1<rd8>/Crb1<rd8> PMID:30372741
- rnv7: rnv7/rnv7
- Cdh13 (cadherin 13): Cdh13<tm1Brns>/Cdh13<tm1Brns> PMID:18316604
- rnv8: rnv8/rnv8
- Prph2 (peripherin 2): Prph2<Rd2>/Prph2<Rd2> PMID:7440795
- Klhl20 (kelch-like 20): Klhl20<Gt(XF202)Byg>/Klhl20<Gt(XF202)Byg> PMID:22511632
- H2ax (H2A.X variant histone): H2ax<tm1Nus>/H2ax<tm1Nus> PMID:19377486
- Apoe (apolipoprotein E): Apoe<tm3(APOE*4)Mae>/Apoe<tm3(APOE*4)Mae> PMID:16079201
- Slc4a5 (solute carrier family 4, sodium bicarbonate cotransporter, member 5): Slc4a5<tvrm77>/Slc4a5<tvrm77> PMID:35216333
- Cbs (cystathionine beta-synthase): Cbs<tm1Unc>/Cbs<+> PMID:25016930
- rnv6: rnv6/rnv6
- Anpep (alanyl aminopeptidase, membrane): Anpep<tm1Sid>/Anpep<tm1Sid> PMID:17360568; Anpep<tm1Sid>/Anpep<+> PMID:17360568
- Tgfa (transforming growth factor alpha): Tgfa<tm1Unc>/Tgfa<tm1Unc> PMID:8477445

Further genes annotated to more specific terms (21):
Adam9 Nrp1 Ptgs2 Bmper Cd82 Mmp7 Mmp9 Angptl4 Nostrin Itgb3 Nrarp Mmp2 Adam15 Bcl2 Nos3 Optc F3 Vstm4 Lif Nos2 Dll4
